Phenotype: abnormal platelet dense granule physiology
Species: Mus musculus
Database: Mouse Genome Informatics, Mammalian Phenotype annotations of single-gene genotypes
Description: any functional anomaly of the specialized secretory organelles located in the small, irregularly shaped anuclear cells derived from fragmentation of precursor megakaryocytes that contain adenine nucleotides (ADP and ATP), ionized calcium, histamine, serotonin, and epinephrine
Identifier: MP:0009446
Synonyms: abnormal delta granule physiology; abnormal dense body physiology
Parent terms: is a abnormal platelet physiology

Genes whose perturbation gives this phenotype (15):
- Mink1 (misshapen-like kinase 1 (zebrafish)): Mink1<tm1.2Lgrl>/Mink1<tm1.2Lgrl> PMID:26598717
- Unc13d (unc-13 homolog D): Unc13d<tm1(KOMP)Vlcg>/Unc13d<tm1(KOMP)Vlcg> PMID:23659589
- Gas6 (growth arrest specific 6): Gas6<tm1Pec>/Gas6<tm1Pec> PMID:11175853
- Stx8 (syntaxin 8): Stx8<tm2a(EUCOMM)Wtsi>/Stx8<tm2a(EUCOMM)Wtsi> PMID:25404741
- Rab27b (RAB27B, member RAS oncogene family): Rab27b<tm1.2Seab>/Rab27b<tm1.2Seab> PMID:17384153
- Pdlim1 (PDZ and LIM domain 1 (elfin)): Pdlim1<Gt(XC262)Byg>/Pdlim1<Gt(XC262)Byg> PMID:22955732
- Capn1 (calpain 1): Capn1<tm1Ahc>/Capn1<tm1Ahc> PMID:11238954
- Bloc1s5 (biogenesis of lysosomal organelles complex-1, subunit 5, muted): Bloc1s5<mu>/Bloc1s5<mu> PMID:1912584
- Ranbp10 (RAN binding protein 10): Ranbp10<Gt(RRZ226)Byg>/Ranbp10<Gt(RRZ226)Byg> PMID:19801445
- Bloc1s4 (biogenesis of lysosomal organelles complex-1, subunit 4, cappuccino): Bloc1s4<cno>/Bloc1s4<cno> PMID:11110696
- Rab27a (RAB27A, member RAS oncogene family): Rab27a<ash>/Rab27a<ash> PMID:12070017
- Ap3b1 (adaptor-related protein complex 3, beta 1 subunit): Ap3b1<pe>/Ap3b1<pe> PMID:6696991; Ap3b1<pe-rim2>/Ap3b1<pe-rim2> PMID:9434937
- Hps3 (HPS3, biogenesis of lysosomal organelles complex 2 subunit 1): Hps3<coa>/Hps3<coa> PMID:3408670
- Prkcq (protein kinase C, theta): Prkcq<tm1Litt>/Prkcq<tm1Litt> PMID:18815612
- Itgb3 (integrin beta 3): Itgb3<tm1Aja>/Itgb3<tm1Aja> PMID:19005179
